Relations of Homo sapiens IDH3A in curated interaction databases, through Pathway Commons

IDH3A interacts with ABCC1 (BioGRID) [PMID 26344197]; ABCC3 (BioGRID) [PMID 26344197]; ACADM (BioGRID) [PMID 26344197]; ACO2 (BioGRID) [PMID 26344197]; ACTN4 (BioGRID) [PMID 26344197]; ADRB2 (BioGRID) [PMID 23798571]; ATP2B1 (BioGRID) [PMID 26344197]; BAP1 (BioGRID) [PMID 35446349]; BIRC3 (BioGRID) [PMID 30948266]; C1QBP (BioGRID) [PMID 32877691]; C9orf78 (BioGRID) [PMID 35241646]; CAD (BioGRID) [PMID 26344197]; CANX (BioGRID) [PMID 26344197]; CCND1 (BioGRID) [PMID 21654808]; CCNF (BioGRID) [PMID 36114006]; CCT6A (BioGRID) [PMID 26344197]; CCT6B (BioGRID) [PMID 26344197]; CCT8 (BioGRID) [PMID 26344197]; CFTR (IntAct/BioGRID) [PMID 26618866, 36012204]; CLEC16A (BioGRID) [PMID 36538041]; CLPP (BioGRID) [PMID 31056398, 32628020]; CLTCL1 (BioGRID) [PMID 26344197]; COLEC10 (HPRD) [PMID 16236267]; CS (BioGRID) [PMID 26344197]; CUL3 (BioGRID) [PMID 35563538].
IDH3A interacts with CUL7 (BioGRID) [PMID 24711643]; DDA1 (IntAct/BioGRID) [PMID 20562859]; DHCR7 (BioGRID) [PMID 35271311]; DLD (IntAct/BioGRID) [PMID 29128334]; DMWD (IntAct/BioGRID) [PMID 19615732]; EGFR (BioGRID) [PMID 24797263]; EP300 (BioGRID) [PMID 33742100]; EPRS1 (BioGRID) [PMID 26344197]; ESR2 (BioGRID) [PMID 29509190]; ETFA (BioGRID) [PMID 26344197]; FASTKD3 (IntAct) [PMID 20869947]; GATD3 (BioGRID) [PMID 32877691]; HINT2 (BioGRID) [PMID 32877691]; HSCB (IntAct/BioGRID) [PMID 28380382]; HSPA1A (BioGRID) [PMID 32687490]; HSPA1B (BioGRID) [PMID 32687490]; HSPA7 (BioGRID) [PMID 32687490]; HUWE1 (BioGRID) [PMID 25147182]; IDH1 (BioGRID) [PMID 26344197]; IDH2 (BioGRID) [PMID 26344197]; IDH3B (IntAct/BioGRID/HPRD) [PMID 10601238, 14555658, 26186194, 28514442, 33961781, 35831314]; IDH3G (IntAct/BioGRID/HPRD) [PMID 10677231, 14555658, 26186194, 26344197, 28098230, 28514442 and 2 more]; IKBKG (IntAct) [PMID 14743216]; IMMP2L (IntAct/BioGRID) [PMID 31617661]; IPO9 (BioGRID) [PMID 26344197].
IDH3A interacts with KDM3B (IntAct/BioGRID) [PMID 24981860]; KIF14 (BioGRID) [PMID 31586073]; LRPPRC (BioGRID) [PMID 32877691]; LRRK2 (IntAct) [PMID 31046837]; MAPT (IntAct) [PMID 35063084]; MBNL1 (IntAct/BioGRID) [PMID 21988832]; MDH2 (BioGRID) [PMID 26344197, 32877691]; ME2 (BioGRID) [PMID 31536960]; MGST3 (IntAct) [PMID 29568061]; MRM1 (BioGRID) [PMID 29568061]; MRRF (BioGRID) [PMID 32877691]; MTG2 (BioGRID) [PMID 32877691]; MTRES1 (BioGRID) [PMID 32877691]; MYC (IntAct/BioGRID) [PMID 17314511]; NFATC2 (BioGRID) [PMID 27637333]; NR2C2 (BioGRID) [PMID 30463901]; PDK1 (IntAct/BioGRID) [PMID 29568061]; PLEKHA4 (BioGRID) [PMID 31091453]; PPP2R1A (BioGRID) [PMID 26344197]; PRKN (BioGRID) [PMID 35256949, 35509820]; PRNP (IntAct/BioGRID) [PMID 29791485]; PRPF6 (BioGRID) [PMID 34133714]; PSMC5 (BioGRID) [PMID 26344197]; PSMD2 (BioGRID) [PMID 26344197]; PSMD4 (BioGRID) [PMID 12601813].
IDH3A interacts with PUDP (BioGRID) [PMID 26344197]; PYCR1 (BioGRID) [PMID 31536960]; QRICH1 (BioGRID) [PMID 35831314]; RAB4A (IntAct/BioGRID) [PMID 21988832]; RBM39 (BioGRID) [PMID 28302793]; RDH13 (BioGRID) [PMID 26186194]; RIGI (BioGRID) [PMID 32513696]; RPLP0 (BioGRID) [PMID 26344197]; RPN1 (BioGRID) [PMID 26344197]; S100A16 (BioGRID) [PMID 22939629]; SDHA (IntAct/BioGRID) [PMID 29128334]; SF1 (BioGRID) [PMID 34133714]; SHMT1 (IntAct) [PMID 30613765]; SLC25A3 (BioGRID) [PMID 26344197]; SOD1 (IntAct/BioGRID) [PMID 29128334]; STAU1 (BioGRID) [PMID 23125841]; STIP1 (BioGRID) [PMID 33239621]; SUCLA2 (BioGRID) [PMID 22939629, 26344197]; SUCLG2 (BioGRID) [PMID 26344197]; TERF1 (BioGRID) [PMID 20811636]; TERF2 (BioGRID) [PMID 20811636]; TMEM129 (BioGRID) [PMID 32614325]; TRIM67 (BioGRID) [PMID 36215168]; TSFM (BioGRID) [PMID 32877691]; UBE2N (BioGRID) [PMID 26344197].
IDH3A interacts with UBQLN2 (BioGRID) [PMID 30442662]; UQCRC2 (BioGRID) [PMID 26344197]; UQCRFS1P1 (BioGRID) [PMID 22939629]; WDR5 (BioGRID) [PMID 33022573]; ZDHHC5 (IntAct) [PMID 31402609]; ZRANB1 (BioGRID) [PMID 35944360].
IDH3A is affected by divalent metal cation (IntAct) [PMID 14555658, 14681455, 28098230].
IDH3A is in a complex with IDH3B (IntAct/CORUM) [PMID 14555658, 14681455, 28098230, 28139779]; IDH3G (IntAct/CORUM) [PMID 14555658, 14681455, 28098230, 28139779].